Stargardt disease
Caenorhabditis elegans, Alliance of Genome Resources disease annotations

An age related macular degeneration that is characterized by progressive vision loss usually to the point of legal blindness.

Identifier: DOID:0050817
Synonyms: juvenile macular degeneration; Stargardt's disease; Stargardt macular degeneration; STGD
Parent terms: is a age related macular degeneration
Child terms with annotated genes: Stargardt disease 4 (1); Stargardt disease 1 (1)
Evidence codes: IEA electronic annotation

Associated genes (1):
- abt-2 (ABC transporter domain-containing protein): implicated via orthology, IEA based on Abca4 (Mmu)

Further genes annotated to more specific terms (1):
prmn-1
